Organism: Homo sapiens
Source: Harmonizome dataset Roadmap Epigenomics Histone Modification Site Profiles
Set type: histone modification site profile
Association: gene-histone modification site profile associations by modification of histone near gene in cell or tissue
Measurement: histone DNA-binding by ChIP-seq

Genes (124):
- SNORA70 (small nucleolar RNA, H/ACA box 70)
- SNORA70B (small nucleolar RNA, H/ACA box 70B)
- CCDC125 (coiled-coil domain containing 125)
- PHLPP2 (PH domain and leucine rich repeat protein phosphatase 2)
- SNORA72 (small nucleolar RNA, H/ACA box 72)
- TMEM150A (transmembrane protein 150A)
- MIR637 (microRNA 637)
- ZCWPW2 (zinc finger CW-type and PWWP domain containing 2)
- OR10AD1 (olfactory receptor family 10 subfamily AD member 1)
- TIPE2 (TNF alpha induced protein 8 like 2)
- TOR2A (torsin family 2 member A)
- MIR4672 (microRNA 4672)
- USP9Y (ubiquitin specific peptidase 9 Y-linked)
- SNORD29 (small nucleolar RNA, C/D box 29)
- ZNF117 (zinc finger protein 117)
- TSSK4 (testis specific serine kinase 4)
- SNORD66 (small nucleolar RNA, C/D box 66)
- SCARNA5 (small Cajal body-specific RNA 5)
- MIR4721 (microRNA 4721)
- MIR27A (microRNA 27a)
- DYRK1B (dual specificity tyrosine phosphorylation regulated kinase 1B)
- MIR24-2 (microRNA 24-2)
- MIR21 (microRNA 21)
- KDM6B (lysine demethylase 6B)
- MIR641 (microRNA 641)
- HMCES (5-hydroxymethylcytosine binding, ES cell specific)
- SNORD15B (small nucleolar RNA, C/D box 15B)
- LINC00102 (long independently transcribed non-coding RNA 102)
- SNORD42A (small nucleolar RNA, C/D box 42A)
- PLA2G4B (phospholipase A2 group IVB)
- DSTNP2 (DSTN pseudogene 2)
- MIR4685 (microRNA 4685)
- UBFD1 (ubiquitin family domain containing 1)
- DBIL5P2 (diazepam binding inhibitor-like 5 pseudogene 2)
- MIR4458 (microRNA 4458)
- ZNHIT2 (zinc finger HIT-type containing 2)
- SLC26A10P (solute carrier family 26 member 10, pseudogene)
- SLC25A2 (solute carrier family 25 member 2)
- MIR3130-1 (microRNA 3130-1)
- MIR23A (microRNA 23a)
- DPRXP4 (divergent-paired related homeobox pseudogene 4)
- SCARNA1 (small Cajal body-specific RNA 1)
- MIR3130-2 (microRNA 3130-2)
- MIR107 (microRNA 107)
- SNORD124 (small nucleolar RNA, C/D box 124)
- LOC641367
- MIR4653 (microRNA 4653)
- SNORD105B (small nucleolar RNA, C/D box 105B)
- SCARNA14 (small Cajal body-specific RNA 14)
- SHANK2 (SH3 and multiple ankyrin repeat domains 2)
- MIR4647 (microRNA 4647)
- OCLM
- DPH3P1 (diphthamide biosynthesis 3 pseudogene 1)
- MIR874 (microRNA 874)
- MVP (major vault protein)
- ANKRD30BL (ankyrin repeat domain 30B like)
- TMED10P1 (transmembrane p24 trafficking protein 10 pseudogene 1)
- MIR4759 (microRNA 4759)
- SNORD31 (small nucleolar RNA, C/D box 31)
- UTP14C (UTP14C small subunit processome component)
- MIR4706 (microRNA 4706)
- SF3B4 (splicing factor 3b subunit 4)
- RPGRIP1L (RPGRIP1 like)
- MIR1262 (microRNA 1262)
- LOC100130705
- EARS2 (glutamyl-tRNA synthetase 2, mitochondrial)
- KCNK7 (potassium two pore domain channel subfamily K member 7)
- MIR4667 (microRNA 4667)
- SNORD88A (small nucleolar RNA, C/D box 88A)
- MIR3194 (microRNA 3194)
- VEGFD (vascular endothelial growth factor D)
- MIR4800 (microRNA 4800)
- SNORA14A (small nucleolar RNA, H/ACA box 14A)
- MIR4315-2 (microRNA 4315-2)
- MIR4296 (microRNA 4296)
- SNORD97 (small nucleolar RNA, C/D box 97)
- SNORD127 (small nucleolar RNA, C/D box 127)
- AGER (advanced glycosylation end-product specific receptor)
- SNORA67 (small nucleolar RNA, H/ACA box 67)
- ZNF609 (zinc finger protein 609)
- SNORD30 (small nucleolar RNA, C/D box 30)
- HEXIM2 (HEXIM P-TEFb complex subunit 2)
- SNORD102 (small nucleolar RNA, C/D box 102)
- GNB3 (G protein subunit beta 3)
- RRP8 (ribosomal RNA processing 8)
- SNORD22 (small nucleolar RNA, C/D box 22)
- SNORD18C (small nucleolar RNA, C/D box 18C)
- POLR2C (RNA polymerase II subunit C)
- RPL13P5 (ribosomal protein L13 pseudogene 5)
- SNORD119 (small nucleolar RNA, C/D box 119)
- MATN1 (matrilin 1)
- ROCK1P1 (Rho associated coiled-coil containing protein kinase 1 pseudogene 1)
- SNORD38B (small nucleolar RNA, C/D box 38B)
- CNTRL (centriolin)
- MIR4315-1 (microRNA 4315-1)
- SNORD4B (small nucleolar RNA, C/D box 4B)
- TNFAIP8L2-SCNM1 (TNFAIP8L2-SCNM1 readthrough)
- MIR382 (microRNA 382)
- FLJ42393 (uncharacterized LOC401105)
- SNORA58 (small nucleolar RNA, H/ACA box 58)
- SNORD88B (small nucleolar RNA, C/D box 88B)
- ASMTL (acetylserotonin O-methyltransferase like)
- PGBD3 (piggyBac transposable element derived 3)
- LOC100506548
- DCPS (decapping enzyme, scavenger)
- ILK (integrin linked kinase)
- CDC27 (cell division cycle 27)
- SNORD53 (small nucleolar RNA, C/D box 53)
- MAB21L2 (mab-21 like 2)
- FAM174C (family with sequence similarity 174 member C)
- CYCSP52 (CYCS pseudogene 52)
- MIR23AHG (miR-23a/27a/24-2 cluster host gene)
- MIR744 (microRNA 744)
- MIR186 (microRNA 186)
- SNORD9 (small nucleolar RNA, C/D box 9)
- SNORD32A (small nucleolar RNA, C/D box 32A)
- H1-9P (H1.9 linker histone, pseudogene)
- SNORD83A (small nucleolar RNA, C/D box 83A)
- SNORA64 (small nucleolar RNA, H/ACA box 64)
- MAP3K2 (mitogen-activated protein kinase kinase kinase 2)
- GHRLOS (ghrelin opposite strand/antisense RNA)
- SNORD138 (small nucleolar RNA, C/D box 138)
- PRH1 (proline rich protein HaeIII subfamily 1)
- PCDHGA8 (protocadherin gamma subfamily A, 8)

Set: H3K36me3_Stomach Smooth Muscle
